Organism: Homo sapiens
Source: MSigDB 2026.2.Hs, GO biological process

Members (27):
- NPY (neuropeptide Y)
- FCGR2B (Fc gamma receptor IIb)
- HLA-E (major histocompatibility complex, class I, E)
- ORM2 (orosomucoid 2)
- PARK7 (Parkinsonism associated deglycase)
- PLA2G2D (phospholipase A2 group IID)
- CCR7 (C-C motif chemokine receptor 7)
- NPY5R (neuropeptide Y receptor Y5)
- IGHG1 (immunoglobulin heavy constant gamma 1 (G1m marker))
- ELANE (elastase, neutrophil expressed)
- FCGR3B (Fc gamma receptor IIIb)
- ZP3 (zona pellucida glycoprotein 3)
- NPFF (neuropeptide FF-amide peptide precursor)
- MIR302E (microRNA 302e)
- ORM1 (orosomucoid 1)
- IGHE (immunoglobulin heavy constant epsilon)
- FCGR3A (Fc gamma receptor IIIa)
- FCGR1A (Fc gamma receptor Ia)
- FCGR2C (Fc gamma receptor IIc (gene/pseudogene))
- FCGR2A (Fc gamma receptor IIa)
- FUT7 (fucosyltransferase 7)
- GATA3 (GATA binding protein 3)
- BTK (Bruton tyrosine kinase)
- CD6 (CD6 molecule)
- FCER1A (Fc epsilon receptor Ia)
- FCGR1BP (Fc gamma receptor Ib, pseudogene)
- SELENOS (selenoprotein S)

Gene set: GOBP_ACUTE_INFLAMMATORY_RESPONSE_TO_ANTIGENIC_STIMULUS
acute inflammatory response to antigenic stimulus
Exact source: GO:0002438
